Transcription factor: SAFB (scaffold attachment factor B)
Species: Homo sapiens
Database: ChEA3 tissue library, skin
Content: genes co-expressed with the factor in samples of this tissue

Co-expressed genes (300):
TAF15, KHSRP, HNRNPM, PTBP1, SF1, ACIN1, HNRNPUL2, PRRC2A, SMARCA4, SRRT, CHERP, ATXN2L, UBTF, MTA1, CTC-281F24.5, CNOT3, NUCLEOLIN, PBX2, ZC3H18, SAFB2, HNRNPUL2-BSCL2, CCAR2, SF3A1, HNRNPAB, SART1,
U2AF2, SYMPK, PRKCSH, EWSR1, NEURL4, HNRNPUL1, WDR5, YBX1, PRPF8, SMARCD1, SNRNP70, SRRM2, UBA1, ILF3, ANP32B, GLYR1, PRPF19, SF3B2, UPF1, EIF4G1, SMARCB1, POM121C, RAI1, NUP188, STRN4,
SF3A2, BAG6, SCAF1, POLR2A, DHX38, UBN1, HIRA, PPP6R1, CARM1, GNB1, SSRP1, ANKRD11, HCFC1, ARF3, FAM168B, ATP2A2, DAZAP1, SUPT5H, ATXN7L3, FBXL19, SREBF2, CEP131, SNRNP200, SEC16A, HDGF,
CDC42BPB, CLASRP, PABPC1, KLC2, RABL6, ANP32A, SCRIB, PHRF1, NACC1, CPSF7, WDR82, SRCAP, LMNB2, DCAF15, GANAB, RAVER1, REXO1, PPAN-P2RY11, GDI1, BAHD1, CALM3, LSM14B, LONP1, DLST, ZNF777,
MFN2, AP2B1, CPSF1, FUS, LLGL1, MTA2, SETD1A, NDOR1, DIAPH1, MLLT1, CIZ1, SUPT6H, DDX54, ZBTB12, CLUH, DYNLL2, CLSTN1, INTS1, QSOX2, PPP1R9B, MPRIP, VAV2, NCOR2, SIN3B, TCF3,
TNPO2, VARS1, CDK16, SZRD1, ZNF316, ATN1, LRP5, ZNF653, KMT2B, RANGAP1, NELFB, RANBP3, PELP1, DNAJC11, RNF40, FZR1, GSK3A, HNRNPL, LMNB1, DOT1L, PIP5K1A, CSK, NOMO1, MAML1, KDM5C,
PPP3R1, PPM1G, CIC, TRIM28, CSNK1D, MAP2K7, GBF1, ZNF865, CDC37, GNAS, SCAF4, MARK2, TMEM94, PLCG1, ZNF609, PPP5C, INCENP, ANAPC2, ARHGAP35, CAD, GATAD2A, FOXP4, EIF3C, CTB-50L17.10, UBAP2L,
ARHGDIA, TELO2, CHD4, TRAP1, PSMD3, POM121, BAZ2A, ERF, POLD1, CHD3, RHOT2, FBRS, RALY, PTPN23, LIG1, EIF2AK1, HK1, PDIA3, TSSK5P, UBE2I, FLII, NOP14, EEF2, MAPKAPK2, SGTA,
WDR6, NFE2L1, YWHAG, PCNX3, ZC3H3, FOXK2, MDC1, RPA1, TCOF1, TNRC18, DHX37, ANKRD52, MED24, PPRC1, PSME3, WASF2, PDAP1, RBM10, PES1, CASKIN2, PKN3, EIF5A, TRABD, SF3B4, GIT1,
RTEL1, SPINDOC, MAST2, DGCR8, EIF4H, PYGO2, CRTC2, ZNF664, FUBP3, KIFC1, BCL9L, PLXNB2, CLPTM1, SRC, EIF3B, RP4-740C4.5, PRRC2B, PABPC4, CHTF8, WBP11, CBX1, ZSWIM9, XAB2, RAB35, RAB11FIP3,
DNMT1, ZNF512B, YKT6, GPR107, PRCC, HGS, SEPTIN9, LDB1, HYOU1, AP3D1, ZNF384, TOP1, BSG, TAOK2, GALNT2, HSF1, INPPL1, RBM38, PTMS, APP, ACTN4, MYH9, ARHGAP39, MCM2, RP11-343C2.11,
HNRNPA2B1, AKAP8L, CCDC9, AARS1, CHMP4B, GTF2H4, DDX23, CDK11B, SBF1, SRP68, LRRC59, PPP1R26, CAPN15, DHX34, ZNF598, RAB11B, DAG1, PRKACA, DLG4, SENP3, SMC1A, PIAS4, AGRN, CNOT12, KLF16
